Organism: Mus musculus
Source: Gene Ontology annotations
Aspect: biological process
Evidence codes: IMP mutant phenotype

Genes annotated directly (3):
- Enpp1 (ectonucleotide pyrophosphatase/phosphodiesterase 1): involved in, IMP (part of response to dietary excess) PMID:25368121
- Col6a1 (collagen, type VI, alpha 1): acts upstream of or within, IMP PMID:19114551
- Lipa (lipase A, lysosomal acid type): acts upstream of or within, IMP PMID:33357458

Further genes annotated to more specific terms (2):
- Sqstm1 (sequestosome 1)
- Dio3 (deiodinase, iodothyronine type III)

GO term: fat cell proliferation
The multiplication or reproduction of fat cells by cell division, resulting in the expansion of their population. A fat cell is an animal connective tissue cell specialized for the synthesis and storage of fat.
Identifier: GO:0070341
Synonyms: adipocyte proliferation; adipose cell proliferation
Parent terms: is a cell population proliferation
Child terms with annotated genes: brown fat cell proliferation (2)
